Organism: Homo sapiens
Source: Harmonizome dataset HMDB Metabolites of Enzymes
Set type: metabolite
Association: protein-metabolite associations by manual literature curation
Measurement: association by literature curation

Genes (34):
CPT2, P4HB, CES1, LIPG, LIPA, LIPF, PNPLA3, PNPLA4, APOA5, PNLIP, CETP, MOGAT2, LIPC, CPT1A, MGLL, LIPE, APOA4, DGAT1, PLB1, APOA1, SLC27A1, MOGAT3, PNLIPRP1, CPT1B, LPL,
APOE, MOGAT1, CD36, APOB, DGAT2, APOC3, MTTP, PNLIPRP2, CEL

Gene set: TG(20:1(11Z)/18:1(9Z)/20:5(5Z,8Z,11Z,14Z,17Z))
Link: http://www.hmdb.ca/metabolites/HMDB50505
